Organism: Homo sapiens
Source: Harmonizome dataset GEO Signatures of Differentially Expressed Genes for Diseases
Set type: disease perturbation
Association: gene-disease associations by differential expression of gene following disease perturbation
Measurement: gene expression by microarray

Increased expression (300):
ANXA1 BLNK DNAJC8 CLIC4 IL33R KCNK1 CSTB TUBB6 PHLDA1 DIP2B FOXA1 SCARB2 PTPN9 PUM3 LAMC2 USP8 SKP1 DNAAF10 GALNT1 CLU CTSE DYNLL1 S100A6 UBAP2 SLC60A1
SPP1 BASP1 LITAF NPC1 BOK SLC1A4 SARNP PLA2G12A GCH1 GUSB CD47 COL4A1 IRAK1 FXYD3 NDE1 FADS1 CLCN3 IGF1 GORASP2 P4HA2 TNNT2 ARL4C PRPF8 PRDX2 CD81
CFI PSAPL1 GABARAPL1 NEK7 LMNA CIDEA CTSD RAB31 COL18A1 TMED10 ODC1 IFITM3 HERC2 PKP1 CKB LSG1 TNK2 TUBA1C TIPE1 ANTXR2 ANXA5 MYL7 LRRC59 GPC1 BHLHE40
NFKB1 PROM1 LAMP2 B4GALT6 PABPC1 SUMF1 PTPRS TNFRSF1B CDC42SE1 SLC25A4 TENM4 SNAPIN GGH DNAJC1 TOR2A TIMM23 MCM3 ADAM8 CTPS1 EVL EYA2 SNCB SERTAD1 IL1R2 PRDX4
MMP14 ARG1 TNFRSF19 LOC102288414 TIMM22 MRPL17 WWTR1 CLPTM1L LAMB3 AKR1B10 PSAT1 GALNT3 GNAI2 SQSTM1 NPNT TM7SF2 RAB3D DKK3 ARMC10 PBX3 PKM PSMD1 FHDC1 BTG2 RAB11FIP5
ARL5A ACLY ANXA2 RAB6A SNX3 NHP2 PPP4R2 MARS1 ADSS2 MAD2L1 VMP1 CLMB USF2 TACSTD2 MYADM ATP6V1G1 PGAM1 MMP7 DDIT4 SVIL PADI4 SF3B5 TSPAN7 SH3BGRL2 LRRFIP1
ARF4 RCAN3 UCK2 FST WIPI2 SURF2 ID1 CKS2 FAM171A1 FAM120A APIP FOXQ1 MED10 CRCP SRSF9 SHISA5 GLO1 NCBP1 ELOA OTUD7B SRPRA AREG PLAT LAMA3 NR4A1
TGIF1 PES1 LTF PSMD9 SDC1 MARCHF5 ATP6V0C ITGB1 STXBP1 F3 TMEM268 CDR2L FKBP9 ZFP36L1 ANXA3 FDFT1 PRRC1 KMT5A GRPEL2 PPL NSMCE1 HIF1A RBMS1 CMTM7 PRC1
FN1 PLA2G10 CELA1 NEDD9 ZNFX1 REEP5 THBS1 ACTG1 COP1 RNF10 ZDHHC16 DOCK9 EIF2S3 LAMA5 SLC38A4 FTO IL1RN ZC3H3 SLC41A1 CARHSP1 ESYT3 EMP3 SLC39A6 MINPP1 PAFAH1B2
CD14 CYBA GSTK1 ARHGEF7 MMP10 DTYMK JTB PRDX1 SEMA4D SMAD7 DUSP1 RHOB ATP6V1A PPP1R2 HES6 DBI PDCD5 CLP1 RPL13A CCT7 TMEM131 ABLIM1 ID2 CD9 NEK6
PLK2 NXT1 APP MSX1 PHLDB2 AHCYL1 CAPN2 DOCK5 SELENOH ATOX1 IDH1 ANK3 TSR1 LPP TMEM45A DNAJC10 GNG5 IQGAP3 ZFP90 PSMA2 CAPN6 TRAPPC1 TBXT NAV2 TMTC2
MRPL41 RNF11 TNPO2 CCNE1 TPD52L1 PCBD1 TPI1 TPST1 RAN YWHAZ LIMK1 PID1 TCOF1 EZH2 FKBP1A CHEK2 TMEM185A ERO1A CDC6 BZW2 UBE2V1 COPA LDHA CPA3 PGK1

Decreased expression (300):
GSTZ1, SYNJ2BP, UBP1, ELL, ATP5IF1, PIGF, DPP4, MYO7A, FBP1, TXNDC16, RAB10, ATP5F1A, UGT2B10, HERC1, PSME2, RASA3, SOCS2, RPL3, JCHAIN, NAA30, SEC13, DNM1, ZAN, MUC13, CNDP2,
NAGK, NFATC3, NDUFA9, SPPL3, NFS1, NCAM1, MED23, RHOC, VPS4A, CITED2, MSL1, NDN, ENTPD2, SERF2, GNG12, CRYBG1, MAPKAPK5, CD302, B2M, HADH, ACAA1, TERF2, PIAS3, UGT2B28, TFCP2L1,
RPS27A, CALML4, FCGBP, PITPNA, DOLPP1, PIPOX, JARID2, ISLR, PYCR3, TOMM7, SMPDL3A, HINT2, CHGB, LEP, ADGRD1, SESN1, PIGR, NUP50, CASP4, ST3GAL2, OTC, ACADM, DLST, METTL8, ACVR2A,
TAF1C, CDAN1, NDUFA2, MAOA, MIF4GD, QDPR, ACYP1, RDH13, ITSN1, PPARA, PRKCA, NDUFB9, ACY1, ARCN1, KLHL27, H2AZ2, PCSK1, MAN1B1, AGAP1, CANT1, RASA4, SON, NUDT4, RPP14, ERO1B,
IRF8, MYORG, GSDME, SLC9A8, IL17RA, SLC6A4, PNPO, CD74, CPOX, CHCHD7, BRI3, USE1, CASP1, LGALS4, NMT1, SEC14L2, WWP2, MEP1A, CRYGS, NECAP1, HACL2, PSMB10, DLL1, CBX2, MLH1,
DIPK1B, ISCA2, NNMT, SNRK, PAPSS1, STT3B, RPS7, STX4, ATP2A3, SFXN2, POLR1B, CXCL12, CENPV, MRPL46, LUC7L, ERCC5, SS18L2, DGAT1, PPTC7, GCK, GPAM, FAHD1, KIAA0319L, DNASE1L1, ACSF3,
ZNF688, SAP30L, CSTF2T, PTCH1, AIMP2, ARRB1, SLC5A6, IGSF10, ECPAS, NR1H3, CDKN2B, XAB2, SHOX2, ZKSCAN3, CSNK1D, NR1H4, FMO1, PPM1B, ENPEP, PDCD4, TCTA, NDUFA5, USP2, ALDH9A1, GAP43,
ECI2, RAB33B, KCNJ11, ALDH1A1, CTRL, SLC30A1, SLU7, CLCA1, THAP12, COQ9, AMZ2, ATP6V0A2, PTTG1IP, MPDZ, PITX2, NFKBIA, ANKH, RPL5, GOLIM4, EYA1, PCK2, BLOC1S1, LDAF1, ECI1, ANTKMT,
MYO1D, MS4A1, E2F5, MGST2, RETSAT, OLFM2, CAMP, AHCY, POU2F2, S1PR3, BLMH, RAP1A, ZW10, USF1, ZFP36L2, STIM1, FOXH1, RORA, MKI67, MCOLN2, DDX17, LAMA2, MST1R, ECH1, PCSK5,
E2F8, AP3D1, TSPYL1, VAV1, SPINT1, CLRN3, SLC1A1, SNW1, AP4S1, NEDD4L, GP9, CCNA2, RNASEH2B, GNA13, RP1L1, SEC62, IFI16, DSTN, SKIC2, CAV1, ERBB3, TEP1, TSPAN8, CRKL, CKAP2,
PGAP4, SERPINB6, ACAA2, NKX3-2, FOLR1, SLC52A2, AOC3, VPREB1, XRCC1, KHDRBS1, NR5A2, MEF2D, ETFB, RIC8A, CCNL2, CAMLG, HADHB, PITHD1, TRPC1, NDUFB11, WRN, GALM, FTSJ3, CMBL, ANKRD10,
NGEF, RELB, RBM39, ITGA3, PPARGC1A, IARS2, ADCY9, BCKDK, RELN, COA3, TLK2, ABI1, CENPK, FICD, MGST1, TXN, TPT1, D2HGDH, MOCS2, ARPC2, DRAM2, TMEM147, CACHD1, PEX11A, MRPS26

Set: Adenoma of small intestine_Intestinal Epithelium_GSE422
Study: GSE422
Link: http://www.ncbi.nlm.nih.gov/geo/query/acc.cgi?acc=GSE422
